# BL2846 (MED27)

Organism: Homo sapiens
Source: Harmonizome dataset NURSA Protein Complexes
Set type: protein complex
Association: protein-protein complex associations by identification of protein in complex recovered using IP-MS
Measurement: protein complex by immuno-precipitation followed by mass spectrometry

Genes (128):
ACTG1, ACTG2, AGAP3, ALDOA, B3GLCT, BRD4, BUB3, C4B, CALD1, CCAR2, CCT7, CDK5RAP2, CLPP, CPM, CUL2, DDB1, DDX17, DDX39A, DDX3X, DDX3Y, DDX46, DDX5, DMAP1, DNM2, DSP,
EEF1A1, EEF1A2, EFTUD2, EIF4A2, EIF4ENIF1, ELOA, ENO1, FIP1L1, FMNL1, GTF2I, HCFC1, HLTF, HNRNPD, HNRNPK, HNRNPLL, HNRNPM, HNRNPU, HSP90AA1, HSP90AB1, HSPA1B, HSPA1L, HSPA2, HSPA5, HSPA6, HSPA8,
ILF2, KHDRBS1, KIF23, LMNA, MAD1L1, MATR3, MED1, MED14, MED17, MED20, MED23, MED24, MED27, MED8, MKI67, MORC2, MSH6, MYH9, NACC1, NAT10, NOLC1, NONO, NPM1, NUDT21, NUMA1,
OCRL, PARP1, PCBP1, PCBP2, PCBP3, PCMT1, PCMTD1, PGK1, POLR1A, POLR1B, POLR1C, PRDX6, PTBP1, PUF60, RACGAP1, RAD50, RANGAP1, RAVER1, RBM10, RBM15, RBM39, RBMX, RCN1, RFC1, RFC2,
RFC3, RFC4, RUVBL2, SET, SF3B1, SF3B3, SHCBP1, SLC4A7, SMC3, TARDBP, TBCD, TCOF1, TKT, TOP2A, TPI1, TRMT1, TUBA1C, TUBA3E, TUBB, TUBB2A, TUBB4B, TUBB6, TUBB7P, U2AF2, UBA1,
UBA52, XRCC5, XRCC6
